Organism: Rattus norvegicus
Source: Rat Genome Database disease ontology annotations
Evidence codes: ISO sequence orthology

Genes annotated directly (1):
- Slc4a11 (solute carrier family 4 member 11): ISO from CTD; ISO from OMIM; ISO from ClinVar PMID:16199547

Disease: corneal dystrophy-perceptive deafness syndrome
A syndrome characterized by congenital corneal endothelial dystrophy and progressive, postlingual sensorineural hearing loss that has material basis in homozygous or compound heterozygous mutation in the SLC4A11 gene on chromosome 20p13.
Identifier: DOID:0111620
Synonyms: CDPD; CDPD1; congenital corneal dystrophy, progressive sensorineural deafness; Corneal Dystrophy and Perceptive Deafness; corneal dystrophy and sensorineural deafness; corneal dystrophy with progressive deafness
Parent terms: is a autosomal recessive disease; is a sensorineural hearing loss; is a syndrome; is a corneal dystrophy
